CLTRN (Homo sapiens): relations recorded in curated interaction databases

CLTRN interacts with OLFM4 (IntAct/BioGRID) [PMID 32296183]; RBM18 (IntAct/BioGRID) [PMID 21988832]; SMCO4 (IntAct/BioGRID) [PMID 32296183]; UBE2J1 (IntAct/BioGRID) [PMID 32296183].
CLTRN is in a complex with SLC6A19 (IntAct) [PMID 14681455, 26240152, 34880232, 36830670].